PC(18:1(11Z)/18:1(11Z))
Homo sapiens, Harmonizome dataset HMDB Metabolites of Enzymes

Link: http://www.hmdb.ca/metabolites/HMDB08070
Set type: metabolite
Association: protein-metabolite associations by manual literature curation
Measurement: association by literature curation

Genes (77):
ABCB4 APOA5 ARFGAP1 ATP10A ATP10B ATP10D ATP11A ATP11B ATP11C ATP8A1 ATP8A2 ATP8B1 ATP8B2 ATP8B3 ATP8B4 ATP9A BDH1 CEPT1 CHKA CHPT1 CLC LCAT LPCAT1 LPCAT2 LPCAT3
LRAT LYPLA1 LYPLA2 MOGAT2 PCTP PCYT1A PCYT1B PEBP1 PEBP4 PEMT PITPNA PITPNB PITPNM1 PITPNM2 PITPNM3 PLA2G10 PLA2G12A PLA2G12B PLA2G15 PLA2G1B PLA2G2A PLA2G2C PLA2G2D PLA2G2E PLA2G2F
PLA2G3 PLA2G4A PLA2G4B PLA2G4C PLA2G4D PLA2G4E PLA2G4F PLA2G5 PLA2G6 PLB1 PLCD3 PLD1 PLD2 PLD3 PLD4 PLD6 PLSCR1 PLSCR2 PLSCR3 PLSCR4 PLSCR5 PLTP PNPLA6 PTDSS1 SCGB1A1
SGMS1 SGMS2
